Organism: Homo sapiens
Source: MSigDB 2026.2.Hs, GO biological process

Members (24):
- TGFBR2 (transforming growth factor beta receptor 2)
- MYC (MYC proto-oncogene, bHLH transcription factor)
- CTNNBIP1 (catenin beta interacting protein 1)
- PDGFA (platelet derived growth factor subunit A)
- FGFR2 (fibroblast growth factor receptor 2)
- FGF4 (fibroblast growth factor 4)
- SOX9 (SRY-box transcription factor 9)
- TBX1 (T-box transcription factor 1)
- FGF7 (fibroblast growth factor 7)
- STAT1 (signal transducer and activator of transcription 1)
- LRP5 (LDL receptor related protein 5)
- NFIB (nuclear factor I B)
- WNT5A (Wnt family member 5A)
- OSR1 (odd-skipped related transcription factor 1)
- BMP2 (bone morphogenetic protein 2)
- MSX1 (msh homeobox 1)
- BMP4 (bone morphogenetic protein 4)
- CHRD (chordin)
- SHH (sonic hedgehog signaling molecule)
- ISL1 (ISL LIM homeobox 1)
- BMP7 (bone morphogenetic protein 7)
- PHF14 (PHD finger protein 14)
- TBX2 (T-box transcription factor 2)
- GPC3 (glypican 3)

Gene set: GOBP_MESENCHYMAL_CELL_PROLIFERATION
mesenchymal cell proliferation
Exact source: GO:0010463
